collagen type XXVI trimer
Homo sapiens, Gene Ontology annotations

A collagen homotrimer of alpha1(XXVI) chains.

Identifier: GO:1990324
Parent terms: is a collagen trimer; is a extracellular protein-containing complex; part of collagenous component of interstitial matrix
Aspect: cellular component
Evidence codes: NAS non-traceable author statement; TAS traceable author statement

Genes annotated directly (1):
- COL26A1 (collagen type XXVI alpha 1 chain): part of, NAS PMID:1916105; TAS PMID:21421911
